Organism: Saccharomyces cerevisiae S288C
Source: Alliance of Genome Resources disease annotations
Evidence codes: IEA electronic annotation

Associated genes (1):
- VMA2 (H(+)-transporting V1 sector ATPase subunit B): implicated via orthology, IEA based on Atp6v1b1 (Mmu)

Further genes annotated to more specific terms (2):
- FKH1 (forkhead family transcription factor FKH1)
- YPR003C (uncharacterized protein)

Disease: enlarged vestibular aqueduct
A vestibular disease that is characterized by progressive hearing loss resulting from congenital enlargement of the vestibular aqueducts.
Identifier: DOID:0050332
Synonyms: EVA; large vestibular aqueduct
Parent terms: is a vestibular disease
Child terms with annotated genes: autosomal recessive nonsyndromic deafness 4 (2)
